Disease: alacrima, achalasia, and impaired intellectual development syndrome
Species: Danio rerio
Database: Alliance of Genome Resources disease annotations
Description: A congenital disorder of glycosylation characterized by onset in infancy of alacrima, achalasia, and impaired intellectual development without adrenal insufficiency that has material basis in homozygous or compound heterozygous mutation in the GMPPA gene on chromosome 2q35.
Identifier: DOID:0112321
Synonyms: AAMR; ALACRIMA, ACHALASIA, AND INTELLECTUAL DISABILITY SYNDROME; alacrima, achalasia, and mental retardation syndrome; GMPPA-RELATED CONDITION
Parent terms: is a autosomal recessive disease; is a intellectual disability; is a syndrome; is a congenital disorder of glycosylation; is a Alacrima; is a Familial Esophageal Achalasia; is a Congenital Alacrima
Evidence codes: IEA electronic annotation

Associated genes (2):
- gmppaa (GDP-mannose pyrophosphorylase Aa): implicated via orthology, IEA based on GMPPA (Hsa), Gmppa (Mmu)
- gmppab (GDP-mannose pyrophosphorylase Ab): implicated via orthology, IEA based on GMPPA (Hsa), Gmppa (Mmu)
